# positive regulation of iron export across plasma membrane

Organism: Macaca mulatta
Source: Gene Ontology annotations
Aspect: biological process
Evidence codes: IEA electronic annotation

Any process that activates or increases the frequency, rate or extent of export of iron ions from inside of a cell, across the plasma membrane and into the extracellular region.

Genes annotated directly (1):
- HEPH (hephaestin): involved in, IEA

Identifier: GO:1904040
Parent terms: is a positive regulation of iron ion transmembrane transport; is a regulation of iron export across plasma membrane
Regulates: positively regulates iron ion export across plasma membrane
